KLF3 (KLF transcription factor 3)
Homo sapiens, TFLink, small- and large-scale evidence

Targets (1008):
AAK1 ABCC10 ABCF2 ABHD12 ABHD14A-ACY1 ABHD14B ACAA2 ACACA ACADVL ACAT2 ACBD5 ACOX3 ACYP1 ADAMTS1 ADAT2 ADD3 ADGRF3 ADGRL1 AFAP1L2 AFG1L AGTPBP1 AHCYL2 ALDH1A2 ALDH3A2 ALDH3B1
AMN ANAPC15 ANKHD1 ANKHD1-EIF4EBP3 ANKRA2 ANKRD12 ANKRD13A ANKRD40 ANO6 ANO8 ANP32E ANXA2 ANXA4 AOPEP AP4M1 APOLD1 APOM ARHGAP1 ARHGEF12 ARHGEF37 ARID2 ARID5B ARIH1 ARL14EP ARRDC1
ARSK ASTE1 ASXL1 ATF4 ATG101 ATG4C ATP11A ATP13A4 ATP5F1D ATP5PO ATP6V1D ATP6V1G2 ATP6V1G2-DDX39B AUP1 B3GALNT2 B3GNT3 B4GALT7 B9D1 BAG6 BAHCC1 BATF BAZ1B BBS12 BCAS3 BCL2L14
BFAR BHLHE40 BLCAP BLOC1S5 BLOC1S5-TXNDC5 BMI1 BMS1 BOD1 BPHL BRD8 BRPF1 BTF3 BTF3L4 BUD31 BZW1 C11orf68 C11orf71 C15orf62 C19orf48P C1orf105 C1orf174 C2orf76 C2orf92 C3orf52 C4BPB
C5orf34 C6orf89 C9orf43 CACTIN CALR CAMK2D CANX CAPZA2 CASP8 CAV1 CCBE1 CCDC146 CCDC159 CCDC192 CCDC25 CCDC28B CCDC43 CCDC59 CCDC61 CCDC97 CCNDBP1 CCNI CCT6B CD274 CD46
CD55 CDC14B CDC23 CDCA2 CDCA3 CDCA5 CDCA7 CDH2 CDK12 CDKL3 CENPK CENPL CENPO CENPP CENPQ CENPT CENPU CEP128 CEP170B CEP290 CEP95 CERT1 CFAP36 CFAP96 CFL1
CHAC1 CHEK1 CHMP4A CHMP4B CHMP7 CIPC CITED2 CKB CKM CLASP1 CLCN6 CLDN12 CLDN4 CLIC1 CLN3 CLNS1A CLTC CLUH CMSS1 CNDP2 CNGA4 CNOT8 CNP CNTNAP2 COA1
COA6 COASY COG2 COL17A1 COMTD1 COPS7A COPS7B COQ4 COX10 COX16 COXFA4 CPAP CPOX CPSF4 CRACDL CSNK1A1 CSNK1G1 CTDSP1 CTH CTNNB1 CTNNBIP1 CTSD CYB561A3 CYB561D2 CYP4X1
DARS2 DBI DCAF1 DCAF5 DCUN1D4 DDIT4 DDX18 DDX39B DDX43 DDX46 DDX5 DDX60L DGKA DHTKD1 DIS3L2 DKKL1 DLG4 DMGDH DNAJC28 DNAJC7 DNTTIP2 DPP9 DPYSL2 DRAP1 DSTYK
DTNA DTWD1 DUSP1 DYNC2I1 DYNC2I2 DYRK2 EARS2 EBAG9 ECE1 ECT2 EEF1A1 EFCAB14 EFCAB5 EFCAB7 EFEMP2 EFHC1 EFNA5 EGLN2 EHBP1 EIF1 EIF1AD EIF2B4 EIF2S1 ELAC2 ELAPOR2
ELF1 ELMOD3 ELP2 ELP3 EMC2 EMC6 EME1 EMP1 ENC1 ENDOV EOLA1 EPB41L2 EPM2AIP1 EPRS1 ERAP1 ERCC1 ERLIN2 ERLN ERP44 ESRP1 ETFA ETFBKMT EXD3 EXO1 EXO5
EXOC2 EXOSC6 EYA1 FAF2 FAM110A FAM13A FAM174A FAM227B FAM228B FAM3C FARP2 FASTKD1 FAT1 FBXL17 FBXL9P FBXO16 FBXO33 FDFT1 FEM1A FERMT2 FGD6 FIZ1 FOS FOXD1 FPGS
FRA10AC1 FRMD6 FSTL3 FTO FUS FXYD5 FZD1 FZD4 GABARAPL1 GALM GALNT10 GAPDH GAS2 GATA6 GBA1 GCN1 GCNT3 GDAP1 GDF9 GFRA3 GGA1 GGH GIN1 GINS1 GLG1
GLYCTK GNAI3 GNB2 GNG5 GOLGA3 GOLGA5 GOLPH3 GOLT1B GOSR1 GOT1 GPBP1 GPR19 GPRC5A GPRC5C GRK6 GRN GSTO1 GTF2B GTF2H4 GTF3C2 GTF3C5 GTPBP2 GTPBP3 H2AC12 HAUS2
HBE1 HBG1 HDAC1 HDGFL2 HECW1 HES1 HES4 HEXIM1 HIBCH HM13 HMG20A HMGB1 HNF4A HNMT HNRNPA0 HNRNPA2B1 HNRNPD HOXA3 HOXA5 HOXB3 HOXD10 HSPA9 HSPD1 HSPE1 HSPE1-MOB4
HTRA2 HUS1 IARS1 IDE IER2 IFTAP IGF2BP3 IGFL4 IKBIP IL6ST INAFM2 INSM1 INTS1 INVS ISG15 ISL1 ISYNA1 ITGAV ITPR1 JUN JUP KAT6B KAZALD1 KAZN KBTBD4
KCTD10 KCTD7 KCTD9 KDM1A KDM3A KDM5C KDSR KIAA0586 KIF11 KIF14 KIF18A KIF20A KIF22 KIF9 KLF5 KLF6 KLHL18 KLHL26 KLHL28 KMT2A KMT2B KMT2D KMT5B KPTN KRT13
KRT8 LAMTOR5 LDHA LIAS LIMA1 LIN7C LLPH LMAN2L LNPEP LNX2 LPAR5 LPCAT4 LRIG2 LRP1 LRP6 LRRC14 LRRC57 LSM5 LSM6 LTV1 LYPD5 LZIC MADCAM1 MALRD1 MAN2A2
MAPK7 MARCHF7 MARCOL MATCAP2 MBTD1 MBTPS2 MCC MCM3 MCM7 MCRIP2 MED19 MEF2C MEIS2 METTL15 METTL25 METTL26 METTL3 MGAT1 MGME1 MICAL3 MIDEAS MIMS1 MIR1915HG MLH1 MLLT3
MMS22L MMUT MORN4 MPP7 MPV17L2 MRNIP MROH8 MRPL16 MRPL27 MRPL43 MRPL44 MRPL51 MRPS18A MRPS23 MRPS27 MT1A MTA2 MTARC1 MTF2 MTFR1 MTHFR MTMR11 MTR MTUS1 MVP
MYC MYH9 MYL12A MYLIP MYO15B NAA38 NAT10 NCAM1 NCAPD2 NCBP3 NCOA4 NCOR2 NCSTN NDUFA9 NDUFAF7 NDUFS3 NEK8 NFKBIB NFKBIL1 NHLRC3 NIT1 NKTR NKX2-2 NKX2-4 NLRC5
NME1 NME2 NMNAT1 NOL8 NOLC1 NOP10 NOP16 NOP2 NOXA1 NPRL2 NQO2 NR2F1 NR2F6 NSL1 NT5C NUDCD3 NUDT8 NUP133 NUP50 NUP88 NUTM1 OGA OGDH OPA1 OSBPL10
OSBPL9 OSCP1 PABPN1 PACSIN2 PAFAH2 PAK1 PALM2AKAP2 PAM PANK3 PARN PARP3 PARP6 PAXBP1 PCBP2 PCBP4 PCID2 PCNP PCSK9 PDAP1 PDE4A PDE4C PDE4D PDE6D PDE7A PDS5A
PEAK1 PEMT PERP PEX1 PEX12 PEX3 PFDN2 PFDN6 PGAP4 PHF12 PHIP PHTF2 PHYH PHYKPL PICK1 PIF1 PIGC PIGL PIGO PIGV PIM1 PIMREG PKM PKNOX1 PKP2
PLEKHF2 PLGRKT PLIN3 PLK3 PLS1 PLSCR4 PLXDC1 PM20D2 PMAIP1 PMP22 PNKP PNLIPRP1 PNPLA4 PNPLA8 POC5 POGLUT1 POLD1 POLDIP3 POLE3 POLK POLR1D POLR2K POLR3E POU2F1 POU2F3
PPBP PPIP5K2 PPP1R14B PPP1R18 PPP2R3C PPT2 PPWD1 PRC1 PRKAR1A PRKDC PRORP PROSER1 PRRT1 PRSS16 PRSS22 PRSS23 PRUNE2 PSMA1 PSMD9 PTCD1 PTCD2 PTEN PTMA PTPN21 PTPRE
PTPRG PTRHD1 PUM3 QNG1 QRICH1 QSER1 R3HDM1 RAB30 RAB5C RABGEF1 RABIF RACK1 RAD52 RAD54L RANBP2 RAP2B RAPGEF6 RASSF6 RBBP4 RBL1 RBM22 RBM23 RBM28 RBM45 RBM48
RBM7 RCOR1 RECQL RECQL5 REV1 REXO4 RFC1 RFTN1 RFWD3 RFX3 RGS5 RHOBTB3 RHOT2 RNF138 RNF145 RNF149 RNF181 RNF20 RNF43 RNH1 RNMT RO60 ROCK2 RPAIN RPL13
RPL34 RPL37 RPL5 RPL9 RPN2 RPS12 RPS14 RPS15A RPS20 RPS25 RPS7 RRAGC RRP9 RUNX1T1 RUSC1 S100A16 S100A2 SAMD11 SAP30BP SAP30L SART3 SASS6 SC5D SCAF1 SCAF8
SCAMP1 SCGB2B2 SCN4B SDE2 SDHD SDR16C5 SEC11A SELENOI SEMA3C SEMA4B SEMA5A SERPINB8 SERTAD2 SERTAD3 SF1 SF3B3 SF3B5 SF3B6 SGK3 SGMS2 SGO1 SH3RF2 SIRT2 SIX1 SKIC3
SKP1 SLBP SLC11A2 SLC12A9 SLC16A13 SLC16A5 SLC1A4 SLC24A1 SLC25A12 SLC25A36 SLC25A45 SLC30A10 SLC35C1 SLC39A4 SLC39A6 SLC44A1 SLC45A4 SLC7A2 SLCO4C1 SLMAP SLPI SMAD4 SMAD5 SMAD6 SMAD7
SMARCD2 SMC3 SMC5 SMG5 SMG7 SNAPC3 SNCAIP SNRNP200 SNRPA1 SNX11 SNX12 SNX17 SNX5 SOD2 SP1 SP3 SPATA1 SPATA7 SPCS2 SPDL1 SPHK2 SPIN1 SPINK5 SPRED1 SPRED2
SPRYD4 SRC SRD5A1 SREBF2 SRI SRP9 SRRT SS18 SSTR5 ST13 STAM2 STAMBP STARD5 STAT3 STAT6 STIP1 STK40 STOML2 STX10 STX16 STX16-NPEPL1 STYK1 SUPT16H SUPT7L SUV39H2
SYDE2 SYNCRIP SZT2 TAF10 TAF3 TAFA2 TANC1 TARS2 TASOR TATDN3 TBC1D22A TBC1D31 TBC1D9 TBL1X TCERG1 TCF12 TCF21 TCF3 TCF4 TCTN1 TDRD3 TEAD4 TEDC1 TEFM TENT4A
TFB1M THAP11 THAP9 TICAM2 TIMM29 TIMM8B TIPIN TLCD1 TLDC2 TLNRD1 TMBIM1 TMC1 TMED7 TMEM102 TMEM115 TMEM134 TMEM138 TMEM14A TMEM18 TMEM184A TMEM208 TMEM209 TMEM222 TMEM60 TMEM68
TMEM79 TMEM87B TMEM97 TMTC3 TMX2 TNC TNFRSF19 TOGARAM1 TOP3B TOR1AIP1 TPGS1 TPK1 TPM1 TPRN TRAF7 TRAM1 TRAPPC3 TRAPPC4 TRIB1 TRIM15 TRIM31 TRIM36 TRIM41 TRIM7 TRMT13
TRMT1L TRMT44 TSLIG1 TSLIG3B TSPAN1 TSPAN12 TTL TUBA1A TUBA1C TUBGCP6 TWNK TXNDC12 UBB UBC UBE2B UBE2F UBE2F-SCLY UBFD1 UCKL1 UCP2 UFSP1 UFSP2 UNC13D UQCR10 UQCRQ
URB1 USP1 USP15 USP48 USP54 USP9X USPL1 UTP15 UTP18 VAC14 VARS2 VEZT VIM VIRMA VMAC VPS4B VPS50 VPS51 WBP1L WDR43 WDR46 WDR5B WDR62 WDR76 WNK4
WNT5A WRNIP1 WTAP XPNPEP3 XRN1 XRRA1 YAE1 YAP1 YBX3 YIPF2 YJU2 YLPM1 YWHAG ZBTB1 ZBTB20 ZBTB26 ZBTB35 ZBTB40 ZBTB45 ZC2HC1C ZC3H6 ZCCHC4 ZCCHC8 ZDHHC5 ZFAT
ZFPL1 ZFYVE1 ZHX1-C8orf76 ZKSCAN2 ZMAT5 ZMYND8 ZNF143 ZNF146 ZNF165 ZNF217 ZNF227 ZNF25 ZNF302 ZNF408 ZNF503 ZNF524 ZNF554 ZNF581 ZNF622 ZNF678 ZNF692 ZNF718 ZNF76 ZNF830 ZNF860
ZNHIT6 ZRANB2 ZRANB3 ZSCAN12 ZSCAN2 ZSCAN21 ZSWIM6 ZWILCH
